Bemisia tabaci: curated Gene Ontology annotations
Source: UniProt-GOA
Evidence codes: IDA direct assay

detoxification (biological process, GO:0098754)
- MAT1 (Phenolic glucoside malonyltransferase 1): involved in, IDA PMID:33770502

response to toxic substance (biological process, GO:0009636)
- MAT1: involved in, IDA PMID:33770502

O-malonyltransferase activity (molecular function, GO:0050736)
- MAT1: enables, IDA PMID:33770502

flavonol-3-O-beta-glucoside O-malonyltransferase activity (molecular function, GO:0047165)
- MAT1: enables, IDA PMID:33770502
